Organism: Bos taurus
Source: Gene Ontology annotations
Aspect: biological process
Evidence codes: IBA biological aspect of ancestor; IEA electronic annotation; ISS sequence or structural similarity

Genes annotated directly (4):
- HAP1 (huntingtin associated protein 1): involved in, IBA
- MSTO1: involved in, ISS; IEA
- MTM1 (myotubularin 1): involved in, ISS; IBA
- TRAK2 (trafficking kinesin protein 2): involved in, IBA

Further genes annotated to more specific terms (6):
- ARMC1 (armadillo repeat containing 1)
- LRRK2 (leucine rich repeat kinase 2)
- DNM1L (dynamin 1 like)
- EPCIP (exosomal polycystin 1 interacting protein)
- CLUH (clustered mitochondria homolog)
- PKD1 (polycystin 1, transient receptor potential channel interacting)

GO term: mitochondrion distribution
Any process that establishes the spatial arrangement of mitochondria between and within cells.
Identifier: GO:0048311
Synonyms: distribution of mitochondria; mitochondrial distribution
Parent terms: is a mitochondrion localization
Child terms with annotated genes: intracellular distribution of mitochondria (4); mitocytosis (2)
